Gene set: SCD Tanzania Patients
Species: Homo sapiens
Database: Enrichr library Enrichr Users Contributed Lists 2020
Set type: gene lists contributed by users
Resource: https://maayanlab.cloud/Enrichr

Genes (33):
- BCL11A (BCL11 transcription factor A)
- CHD3 (chromodomain helicase DNA binding protein 3)
- CHD4 (chromodomain helicase DNA binding protein 4)
- CYB5R3 (cytochrome b5 reductase 3)
- DPEP2 (dipeptidase 2)
- DPEP3 (dipeptidase 3)
- GATAD2A (GATA zinc finger domain containing 2A)
- GATAD2B (GATA zinc finger domain containing 2B)
- HBB (hemoglobin subunit beta)
- HBD (hemoglobin subunit delta)
- HBE1 (hemoglobin subunit epsilon 1)
- HOXA9 (homeobox A9)
- KLF1 (KLF transcription factor 1)
- MBD2 (methyl-CpG binding domain protein 2)
- MBD3 (methyl-CpG binding domain protein 3)
- MBD3L2 (methyl-CpG binding domain protein 3 like 2)
- MBD3L2B (methyl-CpG binding domain protein 3 like 2B)
- MBD3L3 (methyl-CpG binding domain protein 3 like 3)
- MBD3L4 (methyl-CpG binding domain protein 3 like 4)
- MBD3L5 (methyl-CpG binding domain protein 3 like 5)
- MTA2 (metastasis associated 1 family member 2)
- MYB (MYB proto-oncogene, transcription factor)
- NR2E3 (nuclear receptor subfamily 2 group E member 3)
- PBX2 (PBX homeobox 2)
- PBX3 (PBX homeobox 3)
- RBBP7 (RB binding protein 7, chromatin remodeling factor)
- TBL1XR1 (TBL1X/Y related 1)
- TET1 (tet methylcytosine dioxygenase 1)
- UTP20 (UTP20 small subunit processome component)
- ZBTB48 (zinc finger and BTB domain containing 48)
- ZBTB7A (zinc finger and BTB domain containing 7A)
- ZFHX4 (zinc finger homeobox 4)
- ZFPM1 (zinc finger protein, FOG family member 1)
